Set: ITGA9
Species: Homo sapiens
Database: Harmonizome dataset Pathway Commons Protein-Protein Interactions
Description: integrin, alpha 9. This gene encodes an alpha integrin. Integrins are heterodimeric integral membrane glycoproteins composed of an alpha chain and a beta chain that mediate cell-cell and cell-matrix adhesion. The protein encoded by this gene, when bound to the beta 1 chain, forms an integrin that is a receptor for VCAM1, cytotactin and osteopontin. Expression of this gene has been found to be upregulated in small cell lung cancers. [provided by RefSeq, Jul 2008] (NCBI Entrez Gene Database, 3680)
Link: http://www.ncbi.nlm.nih.gov/gene/3680
Set type: interacting protein
Association: protein-protein associations from low-throughput or high-throughput protein-protein interaction data
Measurement: association by data aggregation

Genes (16):
ADAM12, ADAM15, ADAM2, ADAM9, ARF6, FYN, HNF4A, ITGB1, KCNJ15, PXN, SAT1, SPP1, SRC, TNC, VCAM1, VEGFD
